Disease: complex cortical dysplasia with other brain malformations 13
Species: Homo sapiens
Database: Rat Genome Database disease ontology annotations
Description: A complex cortical dysplasia with other brain malformations characterized by global developmental delay with impaired intellectual development that has material basis in heterozygous mutation in the DYNC1H1 gene on chromosome 14q32.31.
Identifier: DOID:0070043
Synonyms: autosomal dominant intellectual developmental disorder 13; autosomal dominant mental retardation 13; autosomal dominant mental retardation 13, with neuronal migration defects; autosomal dominant mental retardation with neuronal migration defects; autosomal dominant non-syndromic intellectual disability 13; CDCBM13
Parent terms: is a autosomal dominant disease; is a complex cortical dysplasia with other brain malformations
Evidence codes: IAGP association of genotype and phenotype

Genes annotated directly (3):
- DYNC1H1 (dynein cytoplasmic 1 heavy chain 1): IAGP from ClinVar; IAGP from OMIM; IAGP from ClinVar PMID:18414213; 13 more
- HIVEP2 (HIVEP zinc finger 2): IAGP from ClinVar PMID:25741868
- MED13 (mediator complex subunit 13): IAGP from ClinVar PMID:25741868
